Organism: Xenopus tropicalis
Source: Gene Ontology annotations
Aspect: biological process
Evidence codes: IBA biological aspect of ancestor

Genes annotated directly (1):
- etfbkmt (electron transfer flavoprotein subunit beta lysine methyltransferase): involved in, IBA

GO term: negative regulation of fatty acid beta-oxidation
Any process that stops, prevents, or reduces the frequency, rate or extent of fatty acid beta-oxidation.
Identifier: GO:0031999
Synonyms: down regulation of fatty acid beta-oxidation; down-regulation of fatty acid beta-oxidation; downregulation of fatty acid beta-oxidation
Parent terms: is a regulation of fatty acid beta-oxidation; is a negative regulation of fatty acid oxidation; is a negative regulation of lipid catabolic process
Regulates: negatively regulates fatty acid beta-oxidation
